slow development WBPhenotype:0000674
Caenorhabditis elegans, WormEnrichr library RNAi Phenotypes WormBase 2018

Set type: genes associated with a phenotype

Genes (22):
rpl-23A.2 hsp-60 idha-1 spg-7 ndua-13 tin-44 F36A2.7 nuo-2 clk-2 pabp-2 sdha-2 tin-9.2 K07A12.5 dld-1 rps-26 F25H2.4 cls-1 exos-4.1 cyc-1 fars-1 asg-1 mrpl-15
